D-lactate dehydrogenase (FAD) activity
Mus musculus, Gene Ontology annotations

Catalysis of the reaction: (R)-lactate + FAD + H+ = FADH2 + pyruvate.

Identifier: GO:0140170
Parent terms: is a D-lactate dehydrogenase activity
Aspect: molecular function
Evidence codes: IDA direct assay; IEA electronic annotation; ISO sequence orthology

Genes annotated directly (1):
- Ldhd (lactate dehydrogenase D): enables, IDA PMID:37863926; IEA; ISO
